GO term: CCA tRNA nucleotidyltransferase activity
Species: Pseudomonas aeruginosa PAO1
Database: Gene Ontology annotations
Description: Catalysis of the reaction: a tRNA precursor + ATP + 2 CTP = a tRNA with a 3' CCA end + 3 diphosphate.
Identifier: GO:0004810
Parent terms: is a cytidylyltransferase activity; is a catalytic activity, acting on a tRNA
Aspect: molecular function
Evidence codes: IEA electronic annotation

Genes annotated directly (2):
- cca (multifunctional tRNA nucleotidyl transferase/2'3'-cyclic phosphodiesterase/2'nucleotidase/phosphatase): enables, IEA
- thiI (thiamine biosynthesis protein ThiI): enables, IEA
